cyclin-dependent protein serine/threonine kinase inhibitor activity
Macaca mulatta, Gene Ontology annotations

Binds to and stops, prevents or reduces the activity of a cyclin-dependent protein serine/threonine kinase.

Identifier: GO:0004861
Synonyms: cyclin dependent protein kinase inhibitor activity
Parent terms: is a cyclin-dependent protein serine/threonine kinase regulator activity; is a protein serine/threonine kinase inhibitor activity
Aspect: molecular function
Evidence codes: IBA biological aspect of ancestor; IEA electronic annotation

Genes annotated directly (6):
- ANKRD42 (ankyrin repeat domain 42): enables, IBA
- CASP3 (caspase 3): enables, IEA
- CDKN1A (cyclin dependent kinase inhibitor 1A): enables, IEA
- CDKN1C (cyclin dependent kinase inhibitor 1C): enables, IEA; IBA
- HEXIM2 (HEXIM P-TEFb complex subunit 2): enables, IEA; IBA
- KAT2B (lysine acetyltransferase 2B): enables, IEA

Genes annotated directly: enables, IBA; IEA (6):
CDKN2C, HEXIM1, LOC709988, CDKN1B, CDKN2D, INCA1
